Gene list: LINC02207
Species: Homo sapiens
Database: Enrichr library lncHUB lncRNA Co-Expression
Set type: genes whose expression correlates most with the named gene across public RNA-seq samples
Resource: https://amp.pharm.mssm.edu/lnchub/

Genes (100):
- LILRB3 (leukocyte immunoglobulin like receptor B3)
- IL17RA (interleukin 17 receptor A)
- PEAK3 (PEAK family member 3)
- CD300LF (CD300 molecule like family member f)
- FGD2 (FYVE, RhoGEF and PH domain containing 2)
- LILRA5 (leukocyte immunoglobulin like receptor A5)
- NLRC4 (NLR family CARD domain containing 4)
- C19orf38 (chromosome 19 open reading frame 38)
- SIGLEC14 (sialic acid binding Ig like lectin 14)
- LCP1 (lymphocyte cytosolic protein 1)
- SSH2 (slingshot protein phosphatase 2)
- EMB (embigin)
- FMNL1 (formin like 1)
- MNDA (myeloid cell nuclear differentiation antigen)
- PLCB2 (phospholipase C beta 2)
- LAIR1 (leukocyte associated immunoglobulin like receptor 1)
- BIN2 (bridging integrator 2)
- LILRB2 (leukocyte immunoglobulin like receptor B2)
- TSPAN16 (tetraspanin 16)
- RXFP2 (relaxin family peptide receptor 2)
- PIK3R5 (phosphoinositide-3-kinase regulatory subunit 5)
- DPEP2 (dipeptidase 2)
- SIRPB1 (signal regulatory protein beta 1)
- NCF2 (neutrophil cytosolic factor 2)
- ARRB2 (arrestin beta 2)
- SAMSN1 (SAM domain, SH3 domain and nuclear localization signals 1)
- CSGALNACT2 (chondroitin sulfate N-acetylgalactosaminyltransferase 2)
- VSIR (V-set immunoregulatory receptor)
- FGR (FGR proto-oncogene, Src family tyrosine kinase)
- TAS2R60 (taste 2 receptor member 60)
- ITGB2 (integrin subunit beta 2)
- SLC11A1 (solute carrier family 11 member 1)
- MPEG1 (macrophage expressed 1)
- PLEK (pleckstrin)
- SIGLEC9 (sialic acid binding Ig like lectin 9)
- NLRP3 (NLR family pyrin domain containing 3)
- PTAFR (platelet activating factor receptor)
- EVI2B (ecotropic viral integration site 2B)
- APAF1 (apoptotic peptidase activating factor 1)
- SMAP2 (small ArfGAP2)
- CACNA2D4 (calcium voltage-gated channel auxiliary subunit alpha2delta 4)
- RIPOR2 (RHO family interacting cell polarization regulator 2)
- DMXL2 (Dmx like 2)
- TMEM71 (transmembrane protein 71)
- SELPLG (selectin P ligand)
- MS4A4E (membrane spanning 4-domains A4E)
- LAPTM5 (lysosomal protein transmembrane 5)
- C1orf162 (chromosome 1 open reading frame 162)
- MS4A6A (membrane spanning 4-domains A6A)
- AOAH (acyloxyacyl hydrolase)
- CD300C (CD300c molecule)
- IRAK3 (interleukin 1 receptor associated kinase 3)
- LILRA6 (leukocyte immunoglobulin like receptor A6)
- HK3 (hexokinase 3)
- LILRA2 (leukocyte immunoglobulin like receptor A2)
- GAPT (GRB2 binding adaptor protein, transmembrane)
- FES (FES proto-oncogene, tyrosine kinase)
- CLEC12A (C-type lectin domain family 12 member A)
- DOCK2 (dedicator of cytokinesis 2)
- SIRPD (signal regulatory protein delta)
- TASL (TLR adaptor interacting with endolysosomal SLC15A4)
- TBXAS1 (thromboxane A synthase 1)
- CFP (complement factor properdin)
- FCAR (Fc alpha receptor)
- AGO4 (argonaute RISC component 4)
- RNASE2 (ribonuclease A family member 2)
- TLR8 (toll like receptor 8)
- NCKAP1L (NCK associated protein 1 like)
- FCN1 (ficolin 1)
- CD300E (CD300e molecule)
- CD53 (CD53 molecule)
- FPR1 (formyl peptide receptor 1)
- CD300LB (CD300 molecule like family member b)
- CD163 (CD163 molecule)
- MEFV (MEFV innate immunity regulator, pyrin)
- RNASE6 (ribonuclease A family member 6)
- SRGN (serglycin)
- LILRA1 (leukocyte immunoglobulin like receptor A1)
- NFAM1 (NFAT activating protein with ITAM motif 1)
- PARVG (parvin gamma)
- ITGAM (integrin subunit alpha M)
- CYBB (cytochrome b-245 beta chain)
- TLR2 (toll like receptor 2)
- NLRP12 (NLR family pyrin domain containing 12)
- ARRDC5 (arrestin domain containing 5)
- TLR4 (toll like receptor 4)
- CD33 (CD33 molecule)
- MYO1G (myosin IG)
- P2RX1 (purinergic receptor P2X 1)
- RASGRP4 (RAS guanyl releasing protein 4)
- MYO1F (myosin IF)
- MILR1 (mast cell immunoglobulin like receptor 1)
- TMEM170B (transmembrane protein 170B)
- C5AR1 (complement C5a receptor 1)
- RGS18 (regulator of G protein signaling 18)
- PIK3CG (phosphatidylinositol-4,5-bisphosphate 3-kinase catalytic subunit gamma)
- SIRPB2 (signal regulatory protein beta 2)
- PIWIL4 (piwi like RNA-mediated gene silencing 4)
- FLT3 (fms related receptor tyrosine kinase 3)
- LAT2 (linker for activation of T cells family member 2)
